Organism: Arabidopsis thaliana
Source: Gene Ontology annotations
Aspect: molecular function
Evidence codes: IEA electronic annotation

Genes annotated directly: enables, IEA (20):
AT-P4H-1, AT1G20270, AT1G22950, AT1G48700, AT1G48740, AT1G68080, AT3G18210, AT3G28480, AT3G28490, AT4G25600, AT4G33910, AT4G35810, AT4G35820, AT5G18900, AT5G43660, AT5G51880, AT5G66060, P4H13, P4H2, P4H5

GO term: L-ascorbic acid binding
Binding to L-ascorbic acid, (2R)-2-[(1S)-1,2-dihydroxyethyl]-4-hydroxy-5-oxo-2,5-dihydrofuran-3-olate; L-ascorbic acid is vitamin C and has co-factor and anti-oxidant activities in many species.
Identifier: GO:0031418
Synonyms: L-ascorbate binding; vitamin C binding
Parent terms: is a vitamin binding; is a carboxylic acid binding; is a monosaccharide binding; is a heterocyclic compound binding
